Organism: Homo sapiens
Source: Enrichr library Rummagene signatures
Set type: gene sets mined from supplementary tables of open-access papers
Resource: https://rummagene.com/

Labelled down (425):
PORCN, PARP2, RNF13, VTCN1, UGT2B15, ATRX, BTBD3, LYPLA1, TMEM131L, VAMP3, ADRB2, PRPF39, IREB2, ELL2, ARFGEF2, ABCB10, DNAJC8, VPS26C, PTP4A1, SLC71A1, RAP2C, FOXP1, PRUNE2, ARL4A, SLC39A8,
NBEAL1, PPID, DNAJC2, FHIP2A, LRP1B, LIMCH1, ZXDA, SAT1, ZBED5, PPT1, NAP1L1, PERP, RIDA, PGRMC1, THOC2, TRMT112, ZC3H15, IMPACT, AKTIP, ZNF644, SYNE1, HEBP2, CAPZA2, ORMDL1, TOP1,
CHD9, MMP13, PDE7B, PDK3, OTUD4, SEPTIN7, SGCD, CTNND2, HOPX, ACOX1, RPAP2, BEND4, KMT2E, PCDH19, RPRD2, FAM91A1, MPC2, TP53INP1, SETBP1, UGT2B17, TNKS2, TCF12, ENTPD3, UGT2B28, DEK,
PCM1, BTG1, KPNA3, SMIM19, AGL, METTL21A, PREPL, RPF1, SYT15B, MRFAP1, ROCK1, MAP2K4, EPC1, PIBF1, SMARCA5, ERGIC2, HMGCS2, RAD50, PARVA, SLC26A5, B3GALNT1, CYP1B1, SCNN1A, KCTD3, OTUD6B,
LYSMD3, SMARCAD1, OMG, SPATA13, GFI1, CCNH, PRPF38B, H2BC5, TMEM192, CDK6, IPO5, FOXA1, ZFC3H1, SMC5, CDSN, RGS2, ORC4, EID3, ALPG, ATOSA, TRIM24, NGLY1, ZDHHC21, OSTF1, ANKRD12,
PLEKHA8P1, FSIP2, PCLO, NCOA2, OGA, KCTD20, SOCS2, CDK8, MGP, MRFAP1L1, ZNF827, TMED9, CDKL5, HDAC2, PLEKHA8, BMPR1A, RNF38, NMD3, NAALADL2, FBXW10B, FN1, IGSF6, ANP32E, DNTTIP2, BDP1,
SENP6, CCDC6, EBAG9, MLF1, KHDC4, GOLM1, SETD6, NFAT5, SRM, TAOK1, RSRC2, USF3, EHBP1, SYS1, SYT1, SLITRK6, SAMTOR, PPP1R12B, BROX, MAB21L3, RESF1, AP3S1, ZNF280D, CHD1, STXBP5,
RNF149, PPIG, CNOT4, ABHD18, MSL1, BCAS1, PURA, USP16, CEBPZ, UTRN, ATXN1, RANBP6, ARRDC3, HMG20A, FGF13, BPTF, DYNC1LI1, TMF1, SAR1B, OPHN1, OPA3, CHD6, PAIP2, ANKRD26, XRN1,
TMEM212, AKAP11, TMEM60, NAMPT, DSEL, RBMS1, STXBP5L, KMT2A, HIVEP1, IBTK, MUC5B, TGFB2, LTBP1, AKR1D1, FBXL20, NEMF, RC3H1, ZNF471, BOD1L1, ARAP2, EIF3E, TANC2, TRANK1, SRPX2, TET2,
SCYL2, CCZ1, STEAP2, PHF21A, MAK, TMEM47, PRR16, ALPP, ATF7IP, ADHFE1, AAK1, UGT2B10, CAPRIN2, LRRC8B, MBTPS2, SCFD1, WBP4, APC, BICD1, ITPRID2, SLC7A2, RLF, UTY, EVI5L, RANBP2,
ALPI, ADAMTS1, KMT2C, PTPRG, TSPAN13, MAP4K3, EXOC5, LIX1, WWC1, RAB27B, CLK1, LARP4, FBN1, KLF5, FAM114A2, LPL, HIP1R, LYPD6, PRSS48, TTC3, NDFIP1, ENPP5, TNFSF15, RMP64, AR,
STEAP4, KDELR3, PDCD10, LRRN1, KAT6B, SAMD8, GCNT7, ZNF654, MAST4, SYT15, TOP2B, SHISA9, FKBP3, HS6ST3, YAP1, HAT1, EDN1, ARPC5, STRADB, SELENON, BRINP3, TCIM, KYAT3, CLIP1, NFKBIZ,
RBBP6, ASTN2, TSC1, PDHA1, TFRC, TYW5, PNRC1, PPARA, MID2, ABCA12, PPT2, UGT2B4, CLGN, HS6ST2, FBXW10, SLC39A10, FOXC1, UGT2B7, UACA, AVEN, LGR4, CPLANE1, NIPBL, KAZN, NR4A2,
RFX7, EIF3J, GNAQ, RIMS1, DZIP3, USP34, CBX1, VPS54, CCZ1B, MAPK10, CMYA5, CENPC, NUP58, ALS2, GREB1L, CCNG1, CCNL1, ARID4A, SLC39A9, DCTN3, HTATSF1, FOXN3, WDR44, TUT7, MBD5,
JKAMP, BRD10, CFDP1, CMC2, CDC42EP3, ESCO1, PCMTD1, PRKACB, PPP1R12A, UNC5C, PPFIBP1, DGKA, PPP3CA, ZCRB1, PRKD1, VPS13B, ABCC9, SNRPB2, EGLN3, ZXDB, UGT2B11, GLCCI1, RTTN, LHFPL2, PDS5B,
AKAP9, ZNF462, ARFGEF3, RANBP9, SOS1, SLC6A16, PACS1, CTTNBP2NL, TERF2IP, NIPAL3, CCNI, LXN, MYH10, TBC1D5, ANGPTL7, SNX13, DENND11, GOLGA4, TIPARP, KIDINS220, PCDH20, BBS10, UBE4B, STK3, GOLGB1,
BAMBI, CYP3A5, FAT3, RFX5, MEGF6, KCNJ13, ACOT7, TMEM209, FBXO11, KLHDC2, HECTD1, FLVCR1, CHD3, MUC6, PHIP, RSF1, ANGPTL1, EPHA7, NEB, HSPE1, PLA2G12A, MUC4, HDGFL3, TAB2, NBEA

Set: PMC5264244-ncomms14270-s4.xlsx-FDR0 05 DN-Supplementary Data 3 Genes Downregulated Tab 1 And Upregulated Tab 2 By FDR 0 05 In LAPC9 Cells Over-Expressing miR-141 In RNA-Seq Analysis
Study: PMC5264244
